Relations of Homo sapiens MYLK2 in curated interaction databases, through Pathway Commons

MYLK2 interacts with ACAA2 (IntAct/BioGRID) [PMID 32707033]; ADAR (IntAct/BioGRID) [PMID 31980649]; ADRB2 (BioGRID) [PMID 23798571]; AGO2 (BioGRID) [PMID 29955039]; AHSG (IntAct/BioGRID) [PMID 31980649]; BACE1 (IntAct) [PMID 20354142]; BAG2 (IntAct/BioGRID) [PMID 31980649]; BRIX1 (IntAct/BioGRID) [PMID 31980649]; BTK (IntAct/BioGRID) [PMID 21080425]; CALM1 (IntAct/BioGRID) [PMID 18201104, 31980649]; CALM2 (IntAct/BioGRID) [PMID 18201104, 31980649]; CALM3 (IntAct/BioGRID) [PMID 18201104, 31980649]; CCAR2 (IntAct/BioGRID) [PMID 31980649]; CDC37 (IntAct/BioGRID) [PMID 31980649]; CDC5L (IntAct/BioGRID) [PMID 31980649]; CDK1 (IntAct/BioGRID) [PMID 32707033]; CDK16 (IntAct/BioGRID) [PMID 32707033]; CFTR (IntAct) [PMID 35156780]; DDX18 (IntAct/BioGRID) [PMID 31980649]; DNAJA1 (IntAct/BioGRID) [PMID 31980649]; DNAJA2 (IntAct/BioGRID) [PMID 31980649]; EBNA1BP2 (IntAct/BioGRID) [PMID 31980649]; ELP1 (BioGRID) [PMID 18303054]; ESR1 (IntAct/BioGRID) [PMID 21182203, 21182205, 25604459, 31527615]; ESR2 (IntAct/BioGRID) [PMID 21182203, 25604459].
MYLK2 interacts with FBXO11 (IntAct/BioGRID) [PMID 26186194, 28514442, 32707033, 33961781]; FHL1 (IntAct/BioGRID) [PMID 32707033]; FTSJ3 (IntAct/BioGRID) [PMID 31980649]; GBA1 (BioGRID) [PMID 34644545]; GSTT1 (IntAct/BioGRID) [PMID 28514442, 33961781]; GTF2A1 (BioGRID) [PMID 17643375]; H2AC25 (IntAct/BioGRID) [PMID 31980649]; H2AC4 (IntAct/BioGRID) [PMID 31980649]; H2AC6 (IntAct/BioGRID) [PMID 31980649]; H2AC8 (IntAct/BioGRID) [PMID 31980649]; H2AZ1 (IntAct/BioGRID) [PMID 31980649]; H2AZ2 (IntAct/BioGRID) [PMID 31980649]; H3-3A (IntAct/BioGRID) [PMID 31980649]; H3-3B (IntAct/BioGRID) [PMID 31980649]; H3-4 (IntAct/BioGRID) [PMID 31980649]; H3-5 (IntAct/BioGRID) [PMID 31980649]; H3C1 (IntAct/BioGRID) [PMID 31980649]; H3C10 (IntAct/BioGRID) [PMID 31980649]; H3C11 (IntAct/BioGRID) [PMID 31980649]; H3C12 (IntAct/BioGRID) [PMID 31980649]; H3C13 (IntAct/BioGRID) [PMID 31980649]; H3C14 (IntAct/BioGRID) [PMID 31980649]; H3C15 (IntAct/BioGRID) [PMID 31980649]; H3C2 (IntAct/BioGRID) [PMID 31980649]; H3C3 (IntAct/BioGRID) [PMID 31980649].
MYLK2 interacts with H3C4 (IntAct/BioGRID) [PMID 31980649]; H3C6 (IntAct/BioGRID) [PMID 31980649]; H3C7 (IntAct/BioGRID) [PMID 31980649]; H3C8 (IntAct/BioGRID) [PMID 31980649]; H4C1 (IntAct/BioGRID) [PMID 31980649]; H4C11 (IntAct/BioGRID) [PMID 31980649]; H4C12 (IntAct/BioGRID) [PMID 31980649]; H4C13 (IntAct/BioGRID) [PMID 31980649]; H4C14 (IntAct/BioGRID) [PMID 31980649]; H4C15 (IntAct/BioGRID) [PMID 31980649]; H4C16 (IntAct/BioGRID) [PMID 31980649]; H4C2 (IntAct/BioGRID) [PMID 31980649]; H4C3 (IntAct/BioGRID) [PMID 31980649]; H4C4 (IntAct/BioGRID) [PMID 31980649]; H4C5 (IntAct/BioGRID) [PMID 31980649]; H4C6 (IntAct/BioGRID) [PMID 31980649]; H4C8 (IntAct/BioGRID) [PMID 31980649]; H4C9 (IntAct/BioGRID) [PMID 31980649]; HNRNPA1 (IntAct/BioGRID) [PMID 31980649]; HNRNPA1L2 (IntAct/BioGRID) [PMID 31980649]; HNRNPA3 (IntAct/BioGRID) [PMID 31980649]; HNRNPC (IntAct/BioGRID) [PMID 31980649]; HNRNPCL1 (IntAct/BioGRID) [PMID 31980649]; HSP90AA1 (IntAct/BioGRID) [PMID 19875381, 22939624, 31980649]; HSP90AB1 (IntAct/BioGRID) [PMID 22939624, 31980649].
MYLK2 interacts with HSP90AB3P (IntAct/BioGRID) [PMID 31980649]; HSPA1A (BioGRID) [PMID 31980649]; HSPA1B (BioGRID) [PMID 31980649]; HSPA4 (IntAct/BioGRID) [PMID 31980649]; HSPA7 (BioGRID) [PMID 31980649]; HSPA8 (IntAct/BioGRID) [PMID 31980649]; HSPB1 (IntAct/BioGRID) [PMID 31980649]; LMNB2 (IntAct/BioGRID) [PMID 31980649]; MAGEA3 (BioGRID) [PMID 31267705]; MAP3K1 (IntAct) [PMID 14743216]; MAP3K3 (IntAct) [PMID 14743216]; MAPK7 (BioGRID) [PMID 23428871]; MEF2C (IntAct) [PMID 21556048]; MTRFR (IntAct/BioGRID) [PMID 26186194, 28514442, 33961781]; MYLK (IntAct/BioGRID) [PMID 31980649]; MYO1B (IntAct/BioGRID) [PMID 32707033]; NAP1L1 (IntAct/BioGRID) [PMID 31980649]; NAP1L4 (IntAct/BioGRID) [PMID 31980649]; NAT10 (IntAct/BioGRID) [PMID 31980649]; NME2 (BioGRID) [PMID 31980649]; NOP56 (IntAct/BioGRID) [PMID 31980649]; NOP58 (IntAct/BioGRID) [PMID 31980649]; PCK1 (BioGRID) [PMID 21726808]; PES1 (IntAct/BioGRID) [PMID 31980649]; POLR2A (IntAct/BioGRID) [PMID 32707033].
MYLK2 interacts with POLR2B (IntAct/BioGRID) [PMID 32707033]; PRKN (BioGRID) [PMID 35256949]; PSMC1 (IntAct/BioGRID) [PMID 31980649]; PSMC2 (IntAct/BioGRID) [PMID 31980649]; PSMD3 (IntAct/BioGRID) [PMID 31980649]; RACK1 (IntAct/BioGRID) [PMID 32707033]; RALY (IntAct/BioGRID) [PMID 31980649]; RCC1 (IntAct/BioGRID) [PMID 31980649]; RPS6KA4 (IntAct/BioGRID) [PMID 26186194, 28514442, 32707033, 33961781]; RRS1 (IntAct/BioGRID) [PMID 31980649]; RTRAF (IntAct) [PMID 24608264]; RUFY1 (BioGRID) [PMID 36282215]; SAFB (IntAct/BioGRID) [PMID 31980649]; SFN (IntAct) [PMID 36931259]; SLC25A1 (IntAct/BioGRID) [PMID 31980649]; SLC25A5 (IntAct/BioGRID) [PMID 31980649]; SMARCA5 (IntAct/BioGRID) [PMID 31980649]; SMDT1 (IntAct/BioGRID) [PMID 26186194, 28514442, 33961781]; SMURF2 (BioGRID) [PMID 23973329]; TECR (IntAct/BioGRID) [PMID 31980649]; TES (IntAct/BioGRID) [PMID 32707033]; TMEM260 (IntAct/BioGRID) [PMID 26186194, 28514442, 33961781]; TNFRSF1B (IntAct) [PMID 14743216]; TOP1 (IntAct/BioGRID) [PMID 31980649]; TRAF2 (IntAct) [PMID 14743216].
MYLK2 interacts with TRIM49 (BioGRID) [PMID 33961781]; TRIM54 (IntAct/BioGRID) [PMID 31391242]; TRIM55 (IntAct) [PMID 31391242]; TRIM63 (IntAct) [PMID 31391242]; UQCR10 (IntAct/BioGRID) [PMID 31980649]; UQCRH (IntAct/BioGRID) [PMID 31980649]; WDR43 (IntAct/BioGRID) [PMID 31980649]; WFS1 (IntAct) [PMID 32814053]; YME1L1 (IntAct/BioGRID) [PMID 32707033]; YWHAE (IntAct) [PMID 36931259]; YWHAG (IntAct/BioGRID) [PMID 31980649]; YWHAQ (IntAct/BioGRID) [PMID 20618440, 31980649]; YWHAZ (IntAct/BioGRID) [PMID 20618440, 31980649].